Organism: Homo sapiens
Source: DSigDB
Evidence: kinase inhibitor profiling, MRC panel

Targets (19):
- CHEK1 (checkpoint kinase 1): 12.0% of control activity at 10.00uM
- MAP3K11 (mitogen-activated protein kinase kinase kinase 11): 5.0% of control activity at 10.00uM
- MAP3K5 (mitogen-activated protein kinase kinase kinase 5): 10.0% of control activity at 10.00uM
- MAP3K7 (mitogen-activated protein kinase kinase kinase 7): 2.0% of control activity at 10.00uM
- INSR (insulin receptor): 2.0% of control activity at 10.00uM
- CHEK2 (checkpoint kinase 2): 12.0% of control activity at 1.00uM; 2.0% of control activity at 10.00uM
- DAPK1 (death associated protein kinase 1): 9.0% of control activity at 10.00uM
- CLK2 (CDC like kinase 2): 9.0% of control activity at 10.00uM
- RPS6KA1 (ribosomal protein S6 kinase A1): 8.0% of control activity at 10.00uM
- PHKA2 (phosphorylase kinase regulatory subunit alpha 2): 3.0% of control activity at 10.00uM
- RPS6KA3 (ribosomal protein S6 kinase A3): 9.0% of control activity at 10.00uM
- FLT1 (fms related receptor tyrosine kinase 1): 13.0% of control activity at 10.00uM
- MYLK (myosin light chain kinase): 6.0% of control activity at 10.00uM
- MAP3K9 (mitogen-activated protein kinase kinase kinase 9): 3.0% of control activity at 10.00uM
- CAMKK2 (calcium/calmodulin dependent protein kinase kinase 2): 7.0% of control activity at 10.00uM
- PRKD1 (protein kinase D1): 11.0% of control activity at 10.00uM
- PTK6 (protein tyrosine kinase 6): 15.0% of control activity at 10.00uM
- TSSK1B (testis specific serine kinase 1B): 12.0% of control activity at 1.00uM; 3.0% of control activity at 10.00uM
- NUAK1 (NUAK family kinase 1): 13.0% of control activity at 1.00uM; 2.0% of control activity at 10.00uM

Compound: Genentech LRRK2 inhibitor compound 18 (GNE-7915)
